Therapeutic Target Database, successful target

Drugs by highest clinical status
Approved: Netarsudil (inhibitor)
Phase 2: SAR-407899 (inhibitor); H-1152 (inhibitor)
Phase 1: INS-117548 (modulator)
Clinical trial: GSK269962A (inhibitor)
Patented: PMID28048944-Compound-21 (inhibitor); PMID28048944-Compound-20 (inhibitor); PMID28048944-Compound-19 (inhibitor); PMID28048944-Compound-3 (inhibitor); PMID28048944-Compound-7 (inhibitor); PMID28048944-Compound-4 (inhibitor); PMID28048944-Compound-5 (inhibitor); PMID28048944-Compound-6 (inhibitor); PMID28048944-Compound-2 (inhibitor)
Terminated: CDE-5110 (inhibitor)
Investigative: (4-Fluoro-phenyl)-(9H-purin-6-yl)-amine (inhibitor); Fasudil (inhibitor); AS-1892802 (inhibitor); AMA-237 (inhibitor); ATS-907 (inhibitor); SR-3850 (inhibitor); Acid-activated omeprazole (inhibitor); TRN-101 (inhibitor); SB-747651A (inhibitor); PMID20684608C35 (inhibitor); PMID20462760C22 (inhibitor); PMID19364658C33 (inhibitor); RKI-1447 (inhibitor); KT-5720 (inhibitor); Ro31-8220 (inhibitor); KN-62 (inhibitor); CI-1040 (inhibitor); 4,5,6,7-tetrabromo-1H-benzo[d][1,2,3]triazole (inhibitor); Bisindolylmaleimide-I (inhibitor); RO-316233 (inhibitor)

Function: Protein kinase which is a key regulator of actin cytoskeleton and cell polarity. Involved in regulation of smooth muscle contraction, actin cytoskeleton organization, stress fiber and focal adhesion formation, neurite retraction, cell adhesion and motility via phosphorylation of DAPK3, GFAP, LIMK1, LIMK2, MYL9/MLC2, PFN1 and PPP1R12A. Phosphorylates FHOD1 and acts synergistically with it to promote SRC-dependent non-apoptotic plasma membrane blebbing. Phosphorylates JIP3 and regulates the recruitment of JNK to JIP3 upon UVB-induced stress. Acts as a suppressor of inflammatory cell migration by regulating PTEN phosphorylation and stability. Acts as a negative regulator of VEGF-induced angiogenic endothelial cell activation. Required for centrosome positioning and centrosome-dependent exit from mitosis. Plays a role in terminal erythroid differentiation. May regulate closure of the eyelids and ventral body wall by inducing the assembly of actomyosin bundles. Promotes keratinocyte terminal differentiation. Involved in osteoblast compaction through the fibronectin fibrillogenesis cell-mediated matrix assembly process, essential for osteoblast mineralization.
Class: Kinase
Synonyms: Rok; Rho-associated, coiled-coil containing protein kinase 1; Rho-associated kinase 1; Rho kinase; ROCK1; ROCK; P160ROCK; P160(rock); P160 ROCK-1; Let-502 kinase
Gene: ROCK1
Target: Rho-associated protein kinase 1 (ROCK1)
